ketone biosynthetic process
Schizosaccharomyces pombe, Gene Ontology annotations

The chemical reactions and pathways resulting in the formation of ketones, a class of organic compounds that contain the carbonyl group, CO, and in which the carbonyl group is bonded only to carbon atoms. The general formula for a ketone is RCOR, where R and R are alkyl or aryl groups.

Identifier: GO:0042181
Synonyms: ketone anabolism; ketone biosynthesis; ketone formation; ketone synthesis
Parent terms: is a ketone metabolic process; is a small molecule biosynthetic process
Child terms with annotated genes: quinone biosynthetic process (14)
Aspect: biological process
Evidence codes: IEA electronic annotation

Genes annotated directly (1):
- coq5 (C-methytransferase): involved in, IEA

Further genes annotated to more specific terms (13):
- etp1 (monooxygenase-ferredoxin fusion protein)
- coq8 (protein kinase COQ8)
- coq4 (ubiquinone biosynthesis protein Coq4)
- coq9 (ubiquinone biosynthesis protein Coq9)
- ppt1 (para-hydroxybenzoate--polyprenyltransferase Ppt1)
- coq3 (hexaprenyldihydroxybenzoate methyltransferase Coq3)
- dps1 (decaprenyl diphosphate synthase subunit Dps1)
- coq11 (ubiquinone biosynthesis protein Coq11)
- coq6 (monooxygenase Coq6)
- coq12 (NADH-dependent flavin oxidoreductase)
- coq7 (ubiquinone biosynthesis protein Coq7)
- arh1 (mitochondrial)
- dlp1 (decaprenyl diphosphate synthase subunit 2 Dlp1)
